Transcription factor: ZNF227 (zinc finger protein 227)
Species: Homo sapiens
Database: ChEA3, Enrichr query co-occurrence library
Content: the 300 genes that most often appear with the factor in gene lists submitted for enrichment analysis

Co-occurring genes (298):
EGR1, ZNF226, NCOA3, ZNF45, ZNF302, FEM1C, ZNF224, LCOR, ZNF180, ZNF184, PDPK1, ZNF112, ZNF420, ZNF260, ZNF567, POLR1B, ZNF235, ZNF92, GNPDA1, ZNF268, PIGU, ZNF91, ZNF222, POLR1G, ZNF234,
LRIG1, ARID5B, ZNF140, COLEC11, BHLHE40, CTDSP2, AURKB, ZNF43, PIK3R1, ZNF136, CHD9, ZNF585B, ZNF84, CHD6, SRCAP, PXDN, DDIT4, NIPBL, ZNF329, ZNF529, ZNF211, ZNF223, HHAT, SCAF11, DNAJB4,
HOOK2, ZNF606, HOOK1, RNF141, TRAF3, MYC, ZNF283, ZNF134, ZNF83, RGS2, HNRNPU, MELTF, ZNF566, ZNF569, ITM2C, EFNA2, JUN, CELSR1, DUSP5, ZNF780A, ZNF426, ZNF518A, ZNF571, MTF2, DMXL1,
DST, DHX8, ERBIN, EPRS1, ZNF585A, ZNF701, ZNF700, ZNF680, ZNF614, ZNF430, PHF3, DMTF1, CDKN2AIP, PRNP, ETNK1, JMJD1C, ZNF766, HSPH1, PKN1, ZNF780B, ID3, SMIM29, CFLAR, HSPA4, OXR1,
ZNF266, SERPINB8, ATF3, ZNF292, CDK6, FOS, FAM13B, ZEB1, ZNF615, ID1, N4BP2L2, CHD1, FZD9, ZNF322P1, ZNF160, SETX, SNX16, MBD1, ATRX, MKNK2, ZNF331, ZNF12, ZNF284, ZNF146, ZNF845,
ZFP37, ZFP30, RAPGEF6, UPP1, KLHL24, CREM, ZNF480, ZNF155, ZNF254, ZNF419, TOGARAM1, MYCBP2, BRWD1, ANKRD12, KMT5B, DUSP12, ZNF14, DDR2, EDEM3, ZNF551, FAT1, SLC38A2, SMCHD1, ZNF776, PLPPR3,
NEK7, SIRT1, GPBP1, AZIN1, EIF4A2, ZNF451, ZNF678, CREBRF, CDKN1A, PPP1R15A, FNDC3B, DDIT3, LUC7L3, ALCAM, PJA2, AHNAK, TXNIP, USP47, ZNF790, ZNF570, HSP90AA1, TCF7L2, ANXA1, ATOSA, MGAM,
PDE4DIP, SLC7A11, ZFP82, TASOR, NR3C1, IVNS1ABP, ZMAT3, PRKACB, BPTF, ARHGAP5, KLF6, MIER3, SOS1, ZNF644, FOXN2, RBPJ, SGK1, ARID4B, JMY, NFIL3, ZHX1, ZNF654, ZNF248, GADD45B, MAP4K5,
ZNF638, STXBP5, PRDM1, PPM1A, ZNF573, LRIF1, CADPS2, CREBZF, PMEPA1, SLC38A1, BCLAF1, HBP1, SSBP2, IL6ST, NR1D2, RICTOR, ZNF175, ZNF138, SAMD9, RO60, PFKFB3, MCM2, FRYL, CHD2, PHIP,
ZBTB38, RFX7, CEP70, UTRN, TMPO, TRPS1, ZNF197, ZNF559, EFHC1, STAT1, HECA, RIGI, ATE1, WSB1, GATD3, ZNF468, CARD8, DCLRE1C, TRMT13, ZMYM1, BMAL1, DUSP6, PGF, OBI1, TRIB1,
CD44, ZZZ3, PLEKHA1, RSF1, RANBP2, HERC4, ZNF507, BCL3, BBS10, JUNB, MTERF1, LRP6, AHR, PAPOLA, PRP4K, MBNL2, BRIP1, SLF2, HMGCS1, RESF1, ZNF875, ZNF383, CEP350, SOX4, LRATD2,
GOLGB1, NRIP1, VEGFA, ZNF107, YOD1, USP1, SMARCAD1, ZFHX3, RDX, STAG2, SACS, ZNF304, ZNF256, BMPR2, DENND1B, ZBTB41, MBNL1, BCAT1, KRCC1, MRPS12, DUSP4, TNPO1, H2AC6
